Organism: Caenorhabditis elegans
Source: WormEnrichr library GO Biological Process GeneRIF
Set type: genes linked to the term through PubMed papers that mention both

Genes (51):
- acn-1 (Inactive angiotensin-converting enzyme-related protein)
- capg-1 (Condensin complex subunit capg-1)
- ced-10 (Ras-related protein ced-10)
- ced-3 (Cell death protein 3 subunit p17)
- ced-4 (Cell death protein 4)
- ced-9 (Apoptosis regulator ced-9)
- cep-1 (Transcription factor cep-1)
- chdp-1 (Calponin homology domain-containing protein)
- daf-16 (Forkhead box protein O)
- daf-2 (Insulin-like receptor subunit beta;Protein kinase domain-containing protein;receptor protein-tyrosine kinase)
- ddi-1 (Protein DDI1 homolog 1)
- dpy-26 (Condensin complex subunit dpy-26)
- dpy-27 (Chromosome condensation protein dpy-27)
- dpy-28 (Condensin complex subunit 1)
- egl-1 (Programmed cell death activator egl-1)
- elt-2 (Transcription factor elt-2)
- emb-4 (AAA_12 domain-containing protein;DNA2/NAM7 helicase-like C-terminal domain-containing protein;Intron-binding protein aquarius)
- fcd-2 (FANCD2)
- fkh-9 (Forkhead transcription factor fkh-9)
- fncm-1 (FANCM (Fanconi anemia complex component M) homolog)
- gcs-1 (Glutamate--cysteine ligase)
- glp-1 (glp-1/Notch intracellular domain)
- helq-1 (Helicase POLQ-like)
- hlh-1 (Myoblast determination protein 1 homolog)
- hrde-1 (Argonaute protein hrde-1)
- hsp-12.2 (Heat shock protein Hsp-12.2)
- hsp-90 (Heat shock protein 90)
- ire-1 (Serine/threonine-protein kinase;non-specific serine/threonine protein kinase)
- jmjd-5 (JmjC domain-containing protein 5;N-acetyltransferase domain-containing protein)
- let-418 (Protein let-418)
- let-7 (ncRNA)
- lgl-1 (Lethal giant larvae homologue 2 domain-containing protein)
- lin-12 (lin-12/Notch intracellular domain)
- lin-22 (Helix-loop-helix protein lin-22)
- mab-3 (Protein male abnormal 3)
- max-1 (PH domain-containing protein)
- mom-2 (Protein mom-2)
- nhr-49 (NR LBD domain-containing protein;Nuclear hormone receptor family member nhr-49)
- pha-4 (Defective pharyngeal development protein 4)
- rad-51 (DNA repair protein RAD51 homolog)
- rfs-1 (RAD51-like protein 1)
- rtel-1 (Regulator of telomere elongation helicase 1 homolog)
- scc-3 (Cohesin subunit scc-3)
- skn-1 (BZIP domain-containing protein;Protein skinhead-1)
- smcl-1 (Structural maintenance of chromosomes-like protein 1)
- spr-5 (Lysine-specific histone demethylase 1)
- trx-1 (Thioredoxin-1)
- ubr-5 (E3 ubiquitin-protein ligase UBR5)
- vit-2 (Vitellogenin-2)
- wapl-1 (WAPL domain-containing protein;Wings apart-like protein homolog 1)
- xbp-1 (X-box-binding protein 1)

Gene set: regulation of DNA binding (GO:0051101)
